Relations of Homo sapiens HEPN1 in curated interaction databases, through Pathway Commons

HEPN1 interacts with DSG4 (BioGRID) [PMID 33961781]; DUSP14 (BioGRID) [PMID 33961781]; HEPHL1 (BioGRID) [PMID 33961781]; LRRC15 (BioGRID) [PMID 33961781]; LYG2 (BioGRID) [PMID 33961781]; NEK4 (IntAct/BioGRID) [PMID 25798074]; NEU2 (BioGRID) [PMID 33961781]; PGK2 (BioGRID) [PMID 33961781]; S100A3 (BioGRID) [PMID 33961781]; VSIG8 (BioGRID) [PMID 33961781].